# GO0004596 peptide alpha n acetyltransferase activity

Organism: Mus musculus
Source: miEAA, miRWalk GO mature

microRNAs (1):
mmu-miR-7b-5p
